Organism: Xenopus tropicalis
Source: Gene Ontology annotations
Aspect: biological process
Evidence codes: IBA biological aspect of ancestor

Genes annotated directly: involved in, IBA (8):
slc18a1.5, slc18a1, slc18a2, slc18a1.7, slc18a1.3, slc18a1.4, LOC101732756, slc18a1.8

GO term: aminergic neurotransmitter loading into synaptic vesicle
The active transport of aminergic neurotransmitters into a synaptic vesicle. This import is fuelled by an electrochemical gradient across the vesicle membrane, established by the action proton pumps.
Identifier: GO:0015842
Parent terms: is a amine transport; is a neurotransmitter loading into synaptic vesicle
